# positive regulation of B cell activation

Organism: Homo sapiens
Source: Harmonizome dataset GO Biological Process Annotations 2023
Set type: biological process
Association: gene-biological process associations from curated gene annotations
Measurement: association by literature curation

Any process that activates or increases the frequency, rate or extent of B cell activation. (Gene Ontology, GO_0050871)

Genes (53):
- AMH (anti-Mullerian hormone)
- BCL2 (BCL2 apoptosis regulator)
- BST1 (bone marrow stromal cell antigen 1)
- BTK (Bruton tyrosine kinase)
- CD27 (CD27 molecule)
- CD320 (CD320 molecule)
- CD38 (CD38 molecule)
- CD40 (CD40 molecule)
- CD74 (CD74 molecule)
- CD81 (CD81 molecule)
- CHRNB2 (cholinergic receptor nicotinic beta 2 subunit)
- CLCF1 (cardiotrophin like cytokine factor 1)
- EPHB2 (EPH receptor B2)
- FCRL3 (Fc receptor like 3)
- GPR183 (G protein-coupled receptor 183)
- HMCES (5-hydroxymethylcytosine binding, ES cell specific)
- IL2 (interleukin 2)
- IL21 (interleukin 21)
- IL4 (interleukin 4)
- IL6 (interleukin 6)
- IL7 (interleukin 7)
- INPP5D (inositol polyphosphate-5-phosphatase D)
- INSL6 (insulin like 6)
- IRS2 (insulin receptor substrate 2)
- KMT5B (lysine methyltransferase 5B)
- KMT5C (lysine methyltransferase 5C)
- MAD2L2 (mitotic arrest deficient 2 like 2)
- MEF2C (myocyte enhancer factor 2C)
- MMP14 (matrix metallopeptidase 14)
- NCKAP1L (NCK associated protein 1 like)
- NFATC2 (nuclear factor of activated T cells 2)
- NOD2 (nucleotide binding oligomerization domain containing 2)
- PAXIP1 (PAX interacting protein 1)
- PPP2R3C (protein phosphatase 2 regulatory subunit B''gamma)
- PTPRC (protein tyrosine phosphatase receptor type C)
- SASH3 (SAM and SH3 domain containing 3)
- SH3KBP1 (SH3 domain containing kinase binding protein 1)
- SHLD1 (shieldin complex subunit 1)
- SHLD2 (shieldin complex subunit 2)
- SPI1 (Spi-1 proto-oncogene)
- SYK (spleen associated tyrosine kinase)
- TFRC (transferrin receptor)
- TIRAP (TIR domain containing adaptor protein)
- TLR9 (toll like receptor 9)
- TNFRSF13C (TNF receptor superfamily member 13C)
- TNFRSF4 (TNF receptor superfamily member 4)
- TNFSF13B (TNF superfamily member 13b)
- TNFSF4 (TNF superfamily member 4)
- TNIP2 (TNFAIP3 interacting protein 2)
- TP53BP1 (tumor protein p53 binding protein 1)
- TRAPPC13 (trafficking protein particle complex subunit 13)
- VAV3 (vav guanine nucleotide exchange factor 3)
- XBP1 (X-box binding protein 1)

Link: http://amigo.geneontology.org/amigo/term/GO_0050871
